Organism: Rattus norvegicus
Source: Rat Genome Database disease ontology annotations
Evidence codes: IMP mutant phenotype

Genes annotated directly (1):
- Dll4 (delta like canonical Notch ligand 4): IMP PMID:20147986

Disease: Vascular Neoplasms
Neoplasms located in the vasculature system, such as ARTERIES and VEINS. They are differentiated from neoplasms of vascular tissue (NEOPLASMS, VASCULAR TISSUE), such as ANGIOFIBROMA or HEMANGIOMA.
Identifier: DOID:9001919
Synonyms: Vascular Neoplasm
Parent terms: is a vascular disease; is a Soft Tissue Neoplasms
